Organism: Homo sapiens
Source: Rat Genome Database disease ontology annotations
Evidence codes: IAGP association of genotype and phenotype

Genes annotated directly (1):
- GET4 (guided entry of tail-anchored proteins factor 4): IAGP from OMIM; IAGP from ClinVar PMID:25741868; IAGP from ClinVar PMID:32395830

Disease: congenital disorder of glycosylation type IIy
A congenital disorder of glycosylation type II that is characterized by poor overall growth and global developmental delay with impaired intellectual development and that has material basis in compound heterozygous mutations in the GET4 gene on chromosome 7p22.
Identifier: DOID:0051052
Synonyms: CDG2Y; CDG IIy; CDGIIY
Parent terms: is a congenital disorder of glycosylation type II; is a autosomal recessive disease
